histidine phosphotransfer kinase activity
Nakaseomyces glabratus CBS 138, Gene Ontology annotations

Serves as a phospho-His intermediate enabling the transfer of phospho group between a hybrid kinase and a response regulator.

Identifier: GO:0009927
Parent terms: is a protein kinase activity; is a molecular transducer activity
Aspect: molecular function
Evidence codes: IEA electronic annotation

Genes annotated directly (1):
- YPD1 (Ypd1p): enables, IEA
